Organism: Homo sapiens
Source: Gene Ontology annotations
Aspect: cellular component
Evidence codes: IBA biological aspect of ancestor; IDA direct assay

Genes annotated directly (5):
- KLHL21 (kelch like family member 21): located in, IDA PMID:19995937
- TUBGCP3 (tubulin gamma complex component 3): located in, IDA PMID:9566969
- CUL3 (cullin 3): located in, IDA PMID:19995937
- TUBG1 (tubulin gamma 1): located in, IDA PMID:9566969
- KLHL22 (kelch like family member 22): is active in, IBA | located in, IDA PMID:23455478

GO term: polar microtubule
Any of the spindle microtubules that come from each pole and overlap at the spindle midzone. This interdigitating structure consisting of antiparallel microtubules is responsible for pushing the poles of the spindle apart.
Identifier: GO:0005827
Synonyms: pole-to-pole microtubule
Parent terms: is a spindle microtubule; part of spindle pole
